# lipid kinase activity

Organism: Xenopus tropicalis
Source: Gene Ontology annotations
Aspect: molecular function
Evidence codes: IBA biological aspect of ancestor

Catalysis of the phosphorylation of a simple or complex lipid.

Genes annotated directly (1):
- cerkl (CERK like autophagy regulator): enables, IBA

Further genes annotated to more specific terms (33):
agk, cerk, cerkl2, dgka, dgkb, dgkd, dgke, dgkh, dgki, dgkk, dgkq, dgkz, pi4k2a, pi4k2b, pi4ka, pi4kb, pik3c2a, pik3c2b, pik3c2g, pik3c3, pik3ca, pik3cb, pik3cg, pikfyve, pip4k2a,
pip4k2b, pip4k2c, pip5k1a, pip5k1b, pip5k1c, pip5kl1, sphk1, sphk2

Identifier: GO:0001727
Parent terms: is a kinase activity
Child terms with annotated genes: ceramide kinase activity (3); ATP-dependent diacylglycerol kinase activity (10); sphingosine kinase activity (2); phosphatidylinositol kinase activity (19)
